Organism: Mus musculus
Source: SMPDB, Enrichment Map gene sets
Note: members projected from human orthologs

Genes (29):
- Nras (Nras proto-oncogene, GTPase)
- Mapk1 (mitogen-activated protein kinase 1)
- Grb2 (growth factor receptor bound protein 2)
- Lck (lck proto-oncogene, Src family tyrosine kinase)
- Il13 (interleukin 13)
- Tnf (tumor necrosis factor)
- Map2k2 (mitogen-activated protein kinase kinase 2)
- Fcer1a (Fc receptor, IgE, high affinity I, alpha polypeptide)
- Fyn (Fyn proto-oncogene, Src family tyrosine kinase)
- Ms4a2 (membrane-spanning 4-domains, subfamily A, member 2)
- Prkca (protein kinase C, alpha)
- Map2k1 (mitogen-activated protein kinase kinase 1)
- Raf1 (Raf1 proto-oncogene, serine/threonine kinase)
- Inpp5d (inositol polyphosphate-5-phosphatase D)
- Kras (Kras proto-oncogene, GTPase)
- Lyn (Lyn proto-oncogene, Src family tyrosine kinase)
- Il4 (interleukin 4)
- Akt1 (Akt serine/threonine kinase 1)
- Plcg1 (phospholipase C, gamma 1)
- Gab2 (growth factor receptor bound protein 2-associated protein 2)
- Map2k7 (mitogen-activated protein kinase kinase 7)
- Mapk8 (mitogen-activated protein kinase 8)
- Pik3r1 (phosphoinositide-3-kinase regulatory subunit 1)
- Lat (linker for activation of T cells)
- Hras (Hras proto-oncogene, GTPase)
- Blnk (B cell linker)
- Rac1 (Rac family small GTPase 1)
- Csf2 (colony stimulating factor 2 (granulocyte-macrophage))
- Syk (spleen tyrosine kinase)

Pathway: Fc Epsilon Receptor I Signaling in Mast Cells
Identifier: SMP0108224
